Disease: Overfolded helix
Species: Homo sapiens
Database: DisGeNET, all sources
UMLS: C1837731
Class: Finding

Score 0.1 to 0.3 (46):
ACTB, ARVCF, RERE, CLIC2, COMT, CPT2, SLC26A2, FBN1, GNB1, GP1BB, HSPG2, NFIX, PIGA, PPP1CB, PSEN1, RAD51, RREB1, SALL1, TBX1, TBX2, TFAP2A, HIRA, TWIST1, UFD1, NAA10,
EFTUD2, LONP1, PIGL, SEC24C, SEMA3E, KIAA0586, PIGN, DACT1, BCL11A, BCOR, PPP2R3C, CHD7, CSPP1, TRIM8, FOXP2, AMER1, JMJD1C, EBF3, NALCN, KANSL1, BHLHA9
